# Alexander disease

Organism: Homo sapiens
Source: GenCC gene-disease validity submissions

Genes (1):
- GFAP (glial fibrillary acidic protein): definitive (autosomal dominant, ClinGen) PMID:9466565 PMID:11567214; strong (autosomal dominant, Genomics England PanelApp); strong (autosomal dominant, Labcorp Genetics (formerly Invitae)) PMID:7737111 PMID:11138011; definitive (autosomal dominant, G2P) PMID:11138011 PMID:11567214; 1 more

Identifier: MONDO:0008752
